renal sodium excretion
Homo sapiens, Gene Ontology annotations

The elimination of sodium ions from peritubular capillaries (or surrounding hemolymph in invertebrates) into the renal tubules to be incorporated subsequently into the urine.

Identifier: GO:0035812
Parent terms: is a renal tubular secretion; part of sodium ion homeostasis
Aspect: biological process
Evidence codes: IEA electronic annotation

Genes annotated directly (1):
- EDNRB (endothelin receptor type B): involved in, IEA
